Organism: Mus musculus
Source: PANTHER Pathway, Enrichment Map gene sets
Note: members projected from human orthologs

Genes (62):
Myh1, Slc44a3, Myo1b, Myh10, Myh15, Myh13, Myo1f, Chrna9, Myh14, Myo3b, Chrng, Myo6, Myo5a, Chrna6, Myh3, Myo1c, Actbl2, Myh7, Actg1, Acta1, Myo7a, Myh2, Chrna5, Myo3a, Myo5b,
Chrna1, Myo1g, Plekhh3, Myo1d, Myh8, Actr1a, Chrne, Slc18a3, Myh9, Slc5a7, Actc1, Myo1e, Chrnb2, Myo16, Chrna3, Actb, Chrnb3, Myo18a, Acta2, Chrna2, Myo5c, Myh6, Chrna4, Myo7b, Myo18b,
Slc6a8, Myo10, Chrna10, Actr1b, Chrnd, Chrnb1, Myh11, Myh4, Myo1a, Chrnb4, Myo9a, Myo15a

Pathway: Nicotinic acetylcholine receptor signaling pathway
Identifier: P00044
